Set: histone H4K5 acetyltransferase activity
Species: Homo sapiens
Database: Harmonizome dataset GO Molecular Function Annotations 2025
Link: http://amigo.geneontology.org/amigo/term/GO:0043995
Set type: molecular function
Association: gene-molecular function associations from curated gene annotations
Measurement: association by literature curation

Genes (10):
JADE2, JADE1, KAT8, BRD1, ING4, KAT6A, BRPF3, KAT7, ING3, MEAF6
